Organism: Homo sapiens
Source: Enrichr library PFOCR Pathways 2023
Set type: genes read from a pathway figure of a published paper
Resource: https://pfocr.wikipathways.org/

Genes (11):
- MDM2 (MDM2 proto-oncogene)
- CASP8 (caspase 8)
- SRC (SRC proto-oncogene, non-receptor tyrosine kinase)
- MTOR (mechanistic target of rapamycin kinase)
- TYR (tyrosinase)
- ROCK1 (Rho associated coiled-coil containing protein kinase 1)
- CPN2 (carboxypeptidase N subunit 2)
- PTEN (phosphatase and tensin homolog)
- GRB2 (growth factor receptor bound protein 2)
- PDK1 (pyruvate dehydrogenase kinase 1)
- CDC42 (cell division cycle 42)

Gene set: PMC3260001 F1
Study: PMC3260001
